Disease: Alport syndrome 3B
Species: Homo sapiens
Database: Alliance of Genome Resources disease annotations
Description: An Alport syndrome that is characterized by glomerular basement membrane abnormalities and that has material basis in homozygous or compound heterozygous mutation in the COL4A3 gene on chromosome 2q36. Sensorineural hearing loss and ocular manifestations may be present.
Identifier: DOID:0051080
Synonyms: Alport syndrome 3B, autosomal recessive; ATS3B
Parent terms: is a autosomal recessive disease; is a Alport syndrome
Evidence codes: IAGP association of genotype and phenotype

Associated genes (1):
- COL4A3 (collagen type IV alpha 3 chain): implicated, IAGP
